Organism: Xenopus laevis
Source: Alliance of Genome Resources disease annotations
Evidence codes: IEA electronic annotation

Associated genes (4):
- ctla4.S (cytotoxic T-lymphocyte associated protein 4 S homeolog): implicated via orthology, IEA based on CTLA4 (Hsa)
- stat6.L (signal transducer and activator of transcription 6 L homeolog): implicated via orthology, IEA based on STAT6 (Hsa)
- ctla4.L (cytotoxic T-lymphocyte associated protein 4 L homeolog): implicated via orthology, IEA based on CTLA4 (Hsa)
- stat6.S (signal transducer and activator of transcription 6 S homeolog): implicated via orthology, IEA based on STAT6 (Hsa)

Disease: urinary schistosomiasis
A schistosomiasis that involves parasitic infection of the urinary tract caused by a digenetic trematode Schistosoma haematobium causing cystitis, ureteritis, fibrosis of the bladder and haematuria, which can progress to bladder cancer.
Identifier: DOID:1394
Synonyms: bladder schistosomiasis; cystitis with bilharziasis; schistosoma haematobium; schistosoma hematobium infection; Schistosoma hematobium infectious disease; schistosomiasis due to schistosoma haematobium
Parent terms: is a urinary tract infection; is a schistosomiasis; is a bladder disease
